breast disease
Mus musculus, Alliance of Genome Resources disease annotations

A disease of anatomical entity that is located in the breast.

Identifier: DOID:3463
Synonyms: breast diseases; endocrine breast disease; endocrine breast diseases
Parent terms: is a skin disease
Child terms with annotated genes: ulnar-mammary syndrome (1); mastitis (3); gynecomastia (7); Amastia (1); Breast Neoplasms (538)
Further genes annotated only to more specific terms: 457
Evidence codes: IEA electronic annotation

Associated genes (95):
- Abcb1a (ATP-binding cassette, sub-family B member 1A): implicated via orthology, IEA based on ABCB1 (Hsa)
- Abcb1b (ATP-binding cassette, sub-family B member 1B): implicated via orthology, IEA based on ABCB1 (Hsa)
- Ager (advanced glycosylation end product-specific receptor): marker via orthology, IEA based on AGER (Hsa)
- Akt1 (Akt serine/threonine kinase 1): marker via orthology, IEA based on AKT1 (Hsa) | implicated via orthology, IEA based on AKT1 (Hsa)
- Ang (angiogenin, ribonuclease, RNase A family, 5): implicated via orthology, IEA based on ANG (Hsa) | marker via orthology, IEA based on ANG (Hsa)
- Ang2 (angiogenin, ribonuclease A family, member 2): marker via orthology, IEA based on ANG (Hsa) | implicated via orthology, IEA based on ANG (Hsa)
- Ang3 (angiogenin, ribonuclease A family, member 3): implicated via orthology, IEA based on ANG (Hsa) | marker via orthology, IEA based on ANG (Hsa)
- Ang4 (angiogenin, ribonuclease A family, member 4): implicated via orthology, IEA based on ANG (Hsa) | marker via orthology, IEA based on ANG (Hsa)
- Ang5 (angiogenin, ribonuclease A family, member 5): implicated via orthology, IEA based on ANG (Hsa) | marker via orthology, IEA based on ANG (Hsa)
- Ang6 (angiogenin, ribonuclease A family, member 6): marker via orthology, IEA based on ANG (Hsa) | implicated via orthology, IEA based on ANG (Hsa)
- Anxa1 (annexin A1): marker via orthology, IEA based on ANXA1 (Hsa)
- Ar (androgen receptor): marker via orthology, IEA based on AR (Hsa)
- Areg (amphiregulin): marker via orthology, IEA based on Areg (Rno)
- Bcl2 (B cell leukemia/lymphoma 2): implicated via orthology, IEA based on BCL2 (Hsa) | marker via orthology, IEA based on BCL2 (Hsa)
- Bcl2l1 (BCL2-like 1): implicated via orthology, IEA based on BCL2L1 (Hsa)
- Birc5 (baculoviral IAP repeat-containing 5): marker via orthology, IEA based on BIRC5 (Hsa)
- Brca2 (breast cancer 2, early onset): implicated via orthology, IEA based on BRCA2 (Hsa)
- Casp6 (caspase 6): marker via orthology, IEA based on CASP6 (Hsa)
- Ccnd1 (cyclin D1): implicated via orthology, IEA based on CCND1 (Hsa) | marker via orthology, IEA based on CCND1 (Hsa)
- Ccnd2 (cyclin D2): implicated via orthology, IEA based on CCND2 (Hsa)
- Ccnd3 (cyclin D3): implicated via orthology, IEA based on CCND3 (Hsa)
- Cd44 (CD44 antigen): marker via orthology, IEA based on CD44 (Hsa)
- Cdh1 (cadherin 1): implicated via orthology, IEA based on CDH1 (Hsa)
- Cdkn1a (cyclin dependent kinase inhibitor 1A): marker via orthology, IEA based on CDKN1A (Hsa) | implicated via orthology, IEA based on CDKN1A (Hsa)
- Cdkn2a (cyclin dependent kinase inhibitor 2A): implicated via orthology, IEA based on CDKN2A (Hsa) | marker via orthology, IEA based on CDKN2A (Hsa)
- Cdkn2b (cyclin dependent kinase inhibitor 2B): implicated via orthology, IEA based on CDKN2A (Hsa) | marker via orthology, IEA based on CDKN2A (Hsa)
- Chd4 (chromodomain helicase DNA binding protein 4): marker via orthology, IEA based on CHD4 (Hsa)
- Clu (clusterin): marker via orthology, IEA based on CLU (Hsa) | implicated via orthology, IEA based on CLU (Hsa)
- Crkl (Crk like proto-oncogene, adaptor protein): marker via orthology, IEA based on CRKL (Hsa)
- Ctnna1 (catenin alpha 1): marker via orthology, IEA based on CTNNA1 (Hsa)
- Ctnnb1 (catenin beta 1): marker via orthology, IEA based on CTNNB1 (Hsa)
- Erbb2 (erb-b2 receptor tyrosine kinase 2): implicated via orthology, IEA based on ERBB2 (Hsa) | marker via orthology, IEA based on ERBB2 (Hsa)
- Erbb3 (erb-b2 receptor tyrosine kinase 3): marker via orthology, IEA based on ERBB3 (Hsa) | implicated via orthology, IEA based on ERBB3 (Hsa)
- Erbb4 (erb-b2 receptor tyrosine kinase 4): implicated via orthology, IEA based on ERBB4 (Hsa) | marker via orthology, IEA based on ERBB4 (Hsa)
- Ercc2 (excision repair cross-complementing rodent repair deficiency, complementation group 2): implicated via orthology, IEA based on ERCC2 (Hsa)
- Esr1 (estrogen receptor 1 (alpha)): implicated via orthology, IEA based on ESR1 (Hsa)
- Esr2 (estrogen receptor 2 (beta)): marker via orthology, IEA based on ESR2 (Hsa)
- Fasl (Fas ligand): marker via orthology, IEA based on FASLG (Hsa) | implicated via orthology, IEA based on FASLG (Hsa)
- Fhit (fragile histidine triad gene): implicated via orthology, IEA based on FHIT (Hsa) | marker via orthology, IEA based on FHIT (Hsa)
- Flt1 (FMS-like tyrosine kinase 1): marker via orthology, IEA based on FLT1 (Hsa)
- Fosl1 (fos-like antigen 1): marker via orthology, IEA based on FOSL1 (Hsa)
- Foxc1 (forkhead box C1): implicated via orthology, IEA based on FOXC1 (Hsa)
- Fut2 (fucosyltransferase 2): marker via orthology, IEA based on Fut2 (Rno)
- Gstm1 (glutathione S-transferase, mu 1): implicated via orthology, IEA based on GSTM1 (Hsa)
- Gstm2 (glutathione S-transferase, mu 2): implicated via orthology, IEA based on GSTM1 (Hsa)
- Gstm3 (glutathione S-transferase, mu 3): implicated via orthology, IEA based on GSTM1 (Hsa)
- Gstm6 (glutathione S-transferase, mu 6): implicated via orthology, IEA based on GSTM1 (Hsa)
- Hif1a (hypoxia inducible factor 1, alpha subunit): marker via orthology, IEA based on HIF1A (Hsa)
- Hoxb13 (homeobox B13): implicated via orthology, IEA based on HOXB13 (Hsa) | marker via orthology, IEA based on HOXB13 (Hsa)
- Igf2 (insulin-like growth factor 2): marker via orthology, IEA based on Igf2 (Rno)
- Il13 (interleukin 13): implicated via orthology, IEA based on IL13 (Hsa)
- Il6 (interleukin 6): implicated via orthology, IEA based on IL6 (Hsa)
- Jup (junction plakoglobin): marker via orthology, IEA based on JUP (Hsa)
- Kat6a (K(lysine) acetyltransferase 6A): marker via orthology, IEA based on KAT6A (Hsa)
- Kdm4c (lysine (K)-specific demethylase 4C): marker via orthology, IEA based on KDM4C (Hsa) | implicated via orthology, IEA based on KDM4C (Hsa)
- Kdm5b (lysine demethylase 5B): marker via orthology, IEA based on KDM5B (Hsa)
- Kiss1 (KiSS-1 metastasis-suppressor): marker via orthology, IEA based on KISS1 (Hsa)
- Kit (Kit proto-oncogene receptor tyrosine kinase): marker via orthology, IEA based on KIT (Hsa)
- Klk10 (kallikrein related-peptidase 10): marker via orthology, IEA based on KLK10 (Hsa)
- Kras (Kras proto-oncogene, GTPase): implicated via orthology, IEA based on KRAS (Hsa)
- Mad1l1 (MAD1 mitotic arrest deficient 1-like 1): implicated via orthology, IEA based on MAD1L1 (Hsa)
- Map2k4 (mitogen-activated protein kinase kinase 4): implicated via orthology, IEA based on MAP2K4 (Hsa)
- Mcph1 (microcephaly, primary autosomal recessive 1): marker via orthology, IEA based on MCPH1 (Hsa)
- Mmp13 (matrix metallopeptidase 13): marker via orthology, IEA based on MMP13 (Hsa)
- Mmp2 (matrix metallopeptidase 2): marker via orthology, IEA based on MMP2 (Hsa)
- Mmp9 (matrix metallopeptidase 9): marker via orthology, IEA based on MMP9 (Hsa) | implicated via orthology, IEA based on MMP9 (Hsa)
- Myc (Myc proto-oncogene, bHLH transcription factor): implicated via orthology, IEA based on Myc (Rno)
- Pak2 (p21 (RAC1) activated kinase 2): implicated via orthology, IEA based on PAK2 (Hsa)
- Pcna (proliferating cell nuclear antigen): marker via orthology, IEA based on PCNA (Hsa)
- Prkca (protein kinase C, alpha): marker via orthology, IEA based on PRKCA (Hsa)
- Ptges (prostaglandin E synthase): marker via orthology, IEA based on PTGES (Hsa)
- Ptgs2 (prostaglandin-endoperoxide synthase 2): marker via orthology, IEA based on PTGS2 (Hsa)
- Ptk2 (PTK2 protein tyrosine kinase 2): marker via orthology, IEA based on PTK2 (Hsa)
- Rad50 (RAD50 double strand break repair protein): implicated via orthology, IEA based on RAD50 (Hsa)
- Rb1 (RB transcriptional corepressor 1): implicated via orthology, IEA based on RB1 (Hsa) | marker via orthology, IEA based on RB1 (Hsa)
- Rela (Rela proto-oncogene, NFKB subunit): implicated via orthology, IEA based on RELA (Hsa)
- Shmt1 (serine hydroxymethyltransferase 1 (soluble)): implicated via orthology, IEA based on SHMT1 (Hsa)
- Socs1 (suppressor of cytokine signaling 1): implicated via orthology, IEA based on SOCS1 (Hsa)
- Socs2 (suppressor of cytokine signaling 2): marker via orthology, IEA based on SOCS2 (Hsa)
- Sod1 (superoxide dismutase 1, soluble): marker via orthology, IEA based on Sod1 (Rno)
- Sod2 (superoxide dismutase 2, mitochondrial): implicated via orthology, IEA based on SOD2 (Hsa)
- Src (src proto-oncogene, non-receptor tyrosine kinase): implicated via orthology, IEA based on SRC (Hsa)
- St14 (suppression of tumorigenicity 14 (colon carcinoma)): marker via orthology, IEA based on ST14 (Hsa)
- Stat5a (signal transducer and activator of transcription 5A): marker via orthology, IEA based on STAT5A (Hsa)
- Sult1a1 (sulfotransferase family 1A, phenol-preferring, member 1): implicated via orthology, IEA based on SULT1A1 (Hsa)
- Tert (telomerase reverse transcriptase): marker via orthology, IEA based on TERT (Hsa) | implicated via orthology, IEA based on TERT (Hsa)
- Tff1 (trefoil factor 1): marker via orthology, IEA based on TFF1 (Hsa)
- Timp2 (tissue inhibitor of metalloproteinase 2): marker via orthology, IEA based on TIMP2 (Hsa)
- Timp4 (tissue inhibitor of metalloproteinase 4): implicated via orthology, IEA based on TIMP4 (Hsa)
- Tnfrsf10b (tumor necrosis factor receptor superfamily, member 10b): marker via orthology, IEA based on TNFRSF10A (Hsa)
- Top2a (topoisomerase (DNA) II alpha): implicated via orthology, IEA based on TOP2A (Hsa)
- Trp53 (transformation related protein 53): implicated via orthology, IEA based on TP53 (Hsa)
- Tymp (thymidine phosphorylase): marker via orthology, IEA based on TYMP (Hsa)
- Vegfa (vascular endothelial growth factor A): implicated via orthology, IEA based on VEGFA (Hsa)
- Xrcc1 (X-ray repair complementing 1): implicated via orthology, IEA based on XRCC1 (Hsa)
